Organism: Saccharomyces cerevisiae S288C
Source: Saccharomyces Genome Database phenotype annotations

Genes whose perturbation gives this phenotype (1):
- CYC8 (transcription regulator CYC8): reduction of function, classical genetics PMID:28363963

Phenotype: nutrient uptake: increased rate (D-xylose)
Parent terms: is a nutrient uptake: increased rate
